Organism: Homo sapiens
Source: Enrichr library PFOCR Pathways 2023
Set type: genes read from a pathway figure of a published paper
Resource: https://pfocr.wikipathways.org/

Genes (11):
ATM ATR BAD BAX CA1 LBR MTOR NEB NR1I3 PTEN RBPJ

Gene set: PMC6895604 F2
Study: PMC6895604
